# CREBBP (CREB binding lysine acetyltransferase) (part 6 of 6)

Organism: Homo sapiens
Source: GTRD 20.06
Method: at least one ChIP-seq meta-cluster of the factor in the promoter, -1000 to +100 bp from the transcription start site

Bound genes, continued:
MIR3190, CTSD, TARID, BCL3, SPATC1, MX2, RN7SL454P, PIGM, ZC3H13, PPP1R37, TSNAX, PHF1, ENSG00000277072, KDSR, BLCAP, DGAT2, TSEN15, PADI2, AC103952.1, LOC124900476, TPRA1, AC019197.1, ZMAT2, MT-TN, NSMF,
DPF1, TBC1D16, MRPL21, RNF138, LMTK2, CX3CL1, FAM193B, IFT81, NLRP1, TIRAP, LIMS2, RPS18, MAP2K1, LILRA4, ZRANB3, ENSG00000251467, PRORP, GDPD5, ENSG00000256100, ENSG00000279446, BLTP3B-DT, MIR4435-2, DCTN1, DYRK4, ING3,
AP2B1, GIPR, NDUFAF4, ENSG00000260729, ZNF566-AS1, SYNJ2BP-COX16, CGB7, DOP1A, LINC02958, AGTRAP, CCDC181, ZSCAN29, RPUSD4, TRAV14DV4, PABIR2, SGMS2, RING1, AC127522.1, ENSG00000213018, ZC3H12A, MIR4734, TMEM150B, AL138762.1, OAZ1, SLC30A6,
TRAJ32, SLC4A1AP, CALHM5, PYROXD1, LOC124902105, ITGA11, THBS4, DYNLT3, ENSG00000254314, HHEX, OGFOD1, KNOP1, ZNF304, C22orf46P, ENSG00000226314, HJURP, LINC00463, NAMPT, GMFG, GINM1, SFXN2, AFG3L1P, PLEKHG4B, ENSG00000253917, MCM3AP-AS1,
SSH1, ENSG00000249898, XKR9, ENSG00000233255, GNPDA1, DAXX, AC009269.3, PIP4P1, ENSG00000223508, LINC01115, HGH1, CRTC3-AS1, SNORD49A, ENSG00000258611, QSOX1, BAZ1B, PITPNB, LNX2, LOC124900439, BLTP1, POM121, ALG2, ENSG00000264300, SLC26A11, TTLL11,
KDM3A, IKBIP, RSBN1L, ENSG00000167807, COG5, DGLUCY, ART3, METTL23, ENSG00000272994, TOB2, TIMM8B, ABITRAM, ENSG00000258311, MAN2C1, MUL1, ERI1, LOC101927687, SGTA, CLNK, GNPTG, AC008443.4, FOXP4-AS1, ZACN, AL442128.2, POPDC3,
ENSG00000278144, NARS1, RN7SL1, KAZN, PPP1R9A, TTC17, HCG27, CLEC16A, ENSG00000220204, IKZF4, KIR3DX1, UBE2D1, SAMD9L, ADAM28, IRAK1, SSH3, AC087289.2, FHL2, ELOVL3, IRAG2, DYNC2I1, ALPK1, HOXD3, PBLD, THBS3,
GLRX3, AC004771.4, JPT1, AC020656.1, FKBP3, MTTP, SLC39A13, CCNI, VPS45, SECISBP2, GALNT14, LINC02015, MT-ND3, KRT16, PSRC1, NSG2, C1QA, MIR4524B, AL137060.3, GBA1, LOC124904613, KIRREL1, CYP4F11, BRF1, TRIM41,
ENSG00000264845, AIRIM, IGLV9-49, AL357874.2, PIK3C2A, ENSG00000253720, MAPK9-DT, ADPRHL1, CCDC171, CLIP2, RBM47, NEK2-DT, FRA10AC1, SAT1, KBTBD11, AC008063.2, LRP10, LINC02614, AC120024.1, ZNF559, ZNF286B, MIR3178, ENSG00000260352, DUSP14, MRPL1,
SYNJ1, ENSG00000261431, TMEM220, NSF, C5orf15, ZNF786, MIR30A, MIR3188, CCDC150, ENSG00000163602, RXRB, NCF4, PPAN-P2RY11, CCDC90B, ANKRD55-AS1, MT-ND2, FJX1, SCLT1, ATP11C, THAP4, AP003064.2, TAB2, AEBP1, RPL17P4, ENSG00000270316,
ENSG00000206120, RPL31P2, TRIM46, MAP3K3, STK26, PPFIA3, NSUN7, CCDC59, HOXB3, AKR1A1, SERINC5, TP53BP2, MTCL2, DDHD2, LOC105376314, OXGR1, LONRF3, SNHG16, PSMD5, TIGD2, LINC01973, MPZ, AL355303.1, AC068205.2, SLC12A6,
ZNF639, CEP89, ENSG00000279257, OLMALINC, AC090587.2, EPCIP-AS1, AKR1D1, USP1, ZNF429, TIGD1, DCTD, PRAC2, PIAS4, MSI2, SYN2, SIAE, RALGDS, ETHE1, AC022098.4, LGALS9, ENSG00000198106, GAS1, SRSF4, ENSG00000281010, BHLHE40,
CHST15, ENSG00000234496, EPSTI1, EXD3, EEF2K, ENSG00000280233, UBXN4, COX20, ATP5PB, HOMER1, AC003991.1, IL16, DNAJC25, ENSG00000260778, PSMD9, CLEC4A, LOC100420647, TMEM245, SNX10, ATG7, STX7, AL136298.1, LOC100652758, ZNF185, NUDCD3,
PAQR4, MIR9-3HG, ELL3, NUDT16L1, CD300LF, TBC1D14, ENSG00000273155, ZNF268, PEX16, CYLD, HNRNPUL2, THNSL2, LILRB1, PRAC1, SMIM20, SLIT3, AC008735.2, ITGA4, IL7R, C2orf76, STK17A, POLG, ENSG00000271576, IBA57-DT, MLH1,
CDC37, KDM4A, ZNF684, PSMA3-AS1, RPLP2, TPX2, FKBP9, NFKBIE, DMGDH, TMEM147, TRNT1, ZNF860, CSTF3, AMIGO1, EXOC5, MTDHP4, TUBA3C, NDUFA11, GATAD2A, TMC4, ITPRIPL2, MILIP, MST1R, MCEE, KCNJ11,
PRADC1, AC017083.1, SDAD1, EEF1A2, LYPLA1, GNAI3, MIR1207, KCTD17, UMLILO, WDR37, RBBP6, F2RL2, MT-CYB, ZNF585A, SEC22A, ENSG00000225328, TAFA2, BST2, ENSG00000279708, TWSG1, PER3, PSME4, TLCD3A, ENSG00000245059, HLA-DPB1,
ATF7-NPFF, RNA5SP222, TTC1, LOC101928450, LINC00847, ENSG00000238164, VGLL4, ENSG00000277986, TRBV27, SLC16A11, RANBP2, TEC, MIR4696, FARS2-AS2, EBNA1BP2, MED19, LUC7L3, USP15, EMC7, SNAPC5, DNAJC17, C5orf22, GLIPR1L2, ENSG00000259747, TBCC,
HEBP2, RNU5F-1, AUH, AVPI1, GIT2, RPL30, FAM32A, GBP5, ENSG00000276496, RPL32P3, HSF2, PRKAR2B, NFXL1, ENSG00000228639, AC084018.1, KPNB1, LOC107985688, MYCBP, NQO1-DT, FLT3, ZNF618, ITGA1, NLGN1, PTPRO, TIGD4,
ENSG00000258186, ENSG00000235497, ACAD8, C1RL, DHTKD1, RNU2-60P, CACNA1A, DSCC1, ENSG00000205794, BCAS4, MYO5A, AC015936.2, PMS2P4, CRACDL, IP6K1, LY6S-AS1, IFT20, ENSG00000223797, TNFRSF1A, GLG1, FLT4, NHEJ1, CAPZB, KIAA2013, MCC,
ETFDH, ZNF33B, DPY30, CRTC3, LINC01145, AVPR1B, DHRS4, AC132872.2, PFKFB3, DNAJC25-GNG10, SLC46A3, CDK2AP1, ENSG00000272967, CATSPER1, LDB2, RNF157-AS1, CPLANE1, APOO, MIR4434, MIR210, MPND, RRN3P1, PVR, SUPV3L1, ENSG00000239253,
AARS1, PLPP3, AP001189.5, MOK, ARFGAP2, LUC7L2, PIWIL4, MIR3142HG, TRMT6, RN7SKP122, CLK2, ENSG00000257336, TEDC1, TTLL9, JAG1, ZNF43, LDHA, MIS12, DYNC2I2, PTS, NME7, ENSG00000273432, SYDE2, AC084082.1, FKTN-AS1,
ENSG00000259826, INPP5F, PIK3CA-DT, ENSG00000267179, HSDL2, GFPT2, IL17C, ENSG00000269388, UPF2, YEATS4, ENSG00000235013, SSMEM1, DENND6A-DT, ENSG00000272663, PRKG1-AS1, UPF3B, ENSG00000234967, STT3A-AS1, TRAJ11, RNASEH2C, PLB1, PLK4, STK32C, MAP2K7, MIR548Z,
ENSG00000251151, TRAJ18, SOCS1, UBA7, DLG1, ARL8BP1, SLC15A3, ASB18, TNRC6C, GRM3, TATDN3, ENSG00000229273, ENSG00000260565, ENSG00000223653, SETD6, NT5C3B, PEA15, ENSG00000203546, TMLHE, NEDD8, VNN3P, CASS4, EIF2B3, BMERB1, ACADSB,
GLUD1P2, ENSG00000235988, BORCS8, ENSG00000279250, DAP3, ENO1, QTRT2, DCAF12, ITGB4, ANKAR, FYB1, C1orf105, ESCO2, KCNAB2, MPDU1, MIR4322, FAAH, ENSG00000270775, ENSG00000249129, HSF1, BFSP2, LRRC47, SUMO3, CBX3, CPNE4,
CSNK1A1, KBTBD6-DT, HINT3, LYZL4, ERH, RPN2, TICAM2, ENSG00000259066, PIGBOS1, RUSF1, RAB33A, DSE, IFNGR1, AC073957.1, TNNI2, LACTB2, TEKT2, LOC124902828, SEC24B-AS1, VTRNA1-1, GRM8, AL355001.2, SHLD1, ZNF439, LOC101928389,
HELB, WWP2, ENSG00000232117, METTL25B, PSMD14-DT, ENSG00000237980, ARHGEF7-AS2, RPSAP40, ST13, KLF7, ENSG00000196741, RAPGEF3, HAL, HDAC1, MED4, ENSG00000251396, AUTS2, COL16A1, ENSG00000215447, NDST1, ASPHD2, MRPS24, HCAR2, ATG2A, ENSG00000227742,
CLIP1, OIP5-AS1, MIR3180-5, UBR7, MATN4, METTL16, CEP128, FH, AL450344.3, SNX7, ENSG00000225173, LINC02772, AP000282.1, HPF1, MRPS26, H2BC11, WDR27, LOC105370921, ATN1, RALGAPA1, TRPM6, MMP9, NOLC1, XPO5, ATG9A,
ORC4, ABHD17C, ACTG1P25, AC010198.1, NDUFS3, ADGRE5, ENSG00000224043, C3orf38, YIPF5, ADAM17, KCNB1, AC009831.1, ENSG00000198211, ENSG00000246250, RANGAP1, SIN3A, RNF145, LINC00301, FAM234A, FUNDC2, DYNC2LI1, FMNL2, FCF1, LOC101929106, SLC19A1,
C7orf25, MBTPS1, NFIX, HEXIM2, UQCRFS1-DT, MYBBP1A, ZFR, TRMT61B, TMEM217, ENSG00000272721, TRAF3IP3, WDR20, KIN, ZNF609, EAF2, ENKUR, SACK1D, GNG2, ATP13A1, RNU4-67P, ENSG00000227014, E2F6, B3GALT9, MICOS10-DT, TRAPPC13,
AL354726.1, GLT8D1, CTDSPL, ENSG00000230530, ALKBH2, STARD3, LOC124903037, GALNT11, SELENOI, LRRFIP2, ENSG00000281039, B3GALT6, AP001476.1, DAPP1, RAB11A, PELO, DPH5-DT, SIKE1, ENSG00000267422, AC016738.1, DTYMK, TMTC4, ATP5F1A, DEPTOR, TNFSF9,
ENSG00000273062, LAMB3, KBTBD11-OT1, SLC16A4, LARS1, GLI4, ENSG00000214283, PNPLA7, MIR6784, HIVEP3, CNN3, POLD1, MISO1, ARSA, ASAP1, PRR3, PCNX2, DUSP6, SNHG10, ARL5A, MT-TP, EPHB4, KBTBD8, WDR75, ACYP1,
SVOP, CCDC86, MIR6860, ENSA, SLC1A3, BRPF3, EZR-AS1, TYW2, ASTE1, BHLHE41, GARIN5A, SNORD3J, ENSG00000213160, DDX55, NUP50-DT, C1QTNF1-AS1, ARK2N, CD74, ENSG00000279601, FAM50A, AC099063.1, IL7, PNPO, ABCA4, ENSG00000277599,
STRAP, ENSG00000250362, RAP2C-AS1, ENSG00000279044, AC114489.1, TAOK3, OAZ2, PXMP2, ENSG00000251648, CD79A, ALDOA, PTPMT1, PACRG, SNORD25, CCT6A, ASCC3, RTEL1, PLXDC1, LOC101928008, ENSG00000275110, LPGAT1-AS1, LINC03065, PAMR1, SRI, AC006159.2,
CINP, CCDC146, RBM18, NDRG3, MYADM, LIFR, ATP2A3, TADA1, ENSG00000256083, DDOST, ISY1, AC074031.1, SIPA1, SREK1IP1, PANX1, TSPAN17, CCL20, EPN2-AS1, FBXO44, BCLAF1, S100PBP, RETREG2, HSPG2, KRT8, CCDC85C,
KCNIP2, SFTA1P, AGFG2, AMOTL2, ENSG00000269646, ALG13, LINC01990, ENSG00000278013, KLHL18, AC008652.1, QSOX2, BNIP5, DDX39B, VPS28, AGPS, AC004232.1, SYCE3, LLPH-DT, IST1, CARD6, ZNF25-DT, ZNF280D, TTL, GRAMD2B, LRP4-AS1,
SORBS3, CYB561D1, SLC61A1, CDKL4, PIK3CD-AS1, DMXL1, LOC124900256, TFEB, TUBA4A, TAF4, CRLS1, TAF12, ENSG00000253623, NEURL3, LIPT1, HERC5, ENSG00000256827, CCDC106, DUSP3, RPL8P5, OTUD4, TGFB1, MTMR9, ENSG00000270846, AL392046.1,
ZNF112, BAD, LRCH1, GPAT4, ZNF710, NECAP2, CSTF2, IGKV2D-30, XPC, HNRNPC, MUS81, ATP6V1H, LAP3, PDZK1IP1, ENSG00000230138, KIF3A, HNRNPLL, CDCA2, LETM1, LUZP1, RWDD3-DT, MIA3, STX5-DT, PIGO-AS1, STX5,
ENSG00000180385, ENSG00000277755, ATAD1, RPLP0, OSER1-DT, SIRT5, BICD1-AS1, SPATS2, LINC02321, ZNF785, ECE2, HIP1, CD164, USP28, AC099811.5, PES1, DMPK, LEKR1, CALM1, ENSG00000278952, CYP2R1, AFG1L, MRPS30, L3MBTL2, ZFC3H1,
IPPK, H2BC26, STRADA, TRAPPC9, USP31, GPX4, ENSG00000233999, STK10, ZNF608, LINC00528, AHNAK, DPH7, YY1AP1, BAZ2B, ENSG00000257355, KLF2, NSL1, SYCE1L, DNAJA1, AKAP8L, PCNP, KLF2-DT, MLLT10, SLC38A11, CXXC1,
LOC124900637, C11orf52, AAGAB, PRKD2, ACOD1, H3C10, YIPF2, SRFBP1, PAXBP1-AS1, IGHV4-30-2, RUVBL2, HSD11B2, WNT5B, OGFOD2, CHURC1, KRT7, ENSG00000201827, PAG1, NR1H2, CENPC, RANBP3-DT, PEX3, LATS1, ENSG00000240103, OSBPL10-AS1,
SEMA5A, CABLES2, WWTR1, HSPA14, KIAA2012, LYSET, ATAD2B, G3BP1, GPBP1, ZNF205, NXT1, LIMK1, CARMIL2, UBB, ADRA1D, PPP6R2, MAP3K8, IRF8, PLEKHJ1, RBM38, NUDT7, AC098614.1, AC020656.2, DEF8, RACGAP1,
LSR, ENSG00000273734, CASP1, BEST3, CDC42BPB, DARS1-AS1, RPSA, TAF1B, GAN, LOC105375903, THAP2, PRIM1, MIR1302-3, MEIS1, MSRB1, GPN2, MME, LOC124902923, SPATA20, HHAT, AP000769.2, ZNF326, PDK1, SLC13A3, UBQLN4,
GANC, GNAI2, HLA-DOA, RIN3, CXCR3, ZBP1, OASL2P, SIGLEC6, ADGRG6, LINC02068, MIR4512, PKDCC, AC022146.2, ZNF221, ENSG00000233396, CAPN15, ANKRD23, LYPD8, PIF1, SH3BP1, MIR548H2, SCO2, IL1RAP, GBA2, AC020978.4,
TIGIT, GNAT2, AC008799.2, RALGPS1, SLC24A4, EPHA2, TFAM, SUGT1, ABCB6, U2SURP, ENSG00000280302, MED14, CHERP, DNAI7, ZDHHC15, AC096536.2, ENSG00000274760, ORMDL1, EPN2, GLOD4, CD300A, PSMG4, MLXIP, POPDC1, SOWAHD,
PTCH1, FOXO1, APOL2, PPP2R3B, PSMG2, LINC00922, RBBP9, RPS6KA1, ZFYVE28, ENSG00000271335, SLC2A1, ENSG00000249084, LENG8, ADA2, MINCR, PSMA4, PDE4B, AL353771.1, KCNA2, ZSCAN25, ENSG00000279539, SAMTOR, GHITM, ENSG00000255166, ENSG00000231467,
ZWILCH, BMP8B, KLF5, LOC127814295, ENSG00000225302, SGTB, ZNF460, PXT1, CDV3, DPF2, MMP23B, IMP3, LSM6, CCDC32, CHRAC1, CD53, LINC01969, VRK1, ELANE, GOT1, RASAL1, C1orf174, SNORA26, GYS1, PRPF40B,
HLTF-AS1, PISD, PTPN4, SLPI, FNTA, PAF1, MIR1289-1, BIRC5, ENSG00000279584, ZNF225, SRR, NPAT, MRM3, TBCB, PRRC2B, AC110285.5, DSCAML1, PRDM2, RPL7AP80, AL355075.4, CSTBP1, ANKK1, BCL7B, POGK, PLD2,
MYO18A, LOC392787, BLM, YME1L1, ENSG00000259685, MIR5194, NREP, ZC3H12C, CSNK1G1, CPSF3, ARID4B, SLC19A3, GALM, IL2, TMEM143, PAPOLA, CPSF2, GPCPD1, DHX36, SERPINB8, FIRRE, ENSG00000242759, BTBD8, DAG1, INIP,
ANXA6, AUNIP, BLVRA, PHF23, KCND1, PITPNA-AS1, LOC100288637, CCNO, RBM34, ZNF652-AS1, METTL15, HINT2, EIF2B4, ENSG00000251537, PTGES3L, SETBP1, PPP1R12B, ENSG00000249673, ENSG00000263884, FAM76A, VPS51, ENSG00000250644, TLR1, RABIF, CENPU,
SEC23B, WDR19, EIF1AX, UBXN7, ZNF766, SEMA3C, PCNX4, TSLIG1, ENSG00000271414, CXCL8, DCAKD, GFRA2, AOPEP, ATG4C, RPL15, DCTN6-DT, TSR2, GRIP1, TRMU, C8orf88, LINC01503, AC114956.1, PRCP, LOC102723701, TLDC2,
CDK11B, ZNF768, TBC1D5, PSMB4, AK9, LINC02980, AL359710.1, ZNF564, SOCS3, HNRNPH3, HERPUD1, COPE, CGRRF1, LINC02099, PSMB1, ST3GAL6, CD70, LINC01465, MARCHF1, H4C1, DEDD2, SH3TC1, SNAP29, PTPA, ANKRD39,
GASK1B-AS1, COL1A2, AC022098.2, PATL1-DT, RNF126, PKP4-AS1, MYL5, GAS2L2, RAB11FIP5, SPTBN1, MTDH, VCL, IGBP1, OLFML3, ANAPC5, CBX6, ENSG00000280194, ENSG00000277994, TBC1D17, ENSG00000233275, GPR68, YAE1-DT, ARMH1, LOX, ENSG00000224565,
CCDC163, RFWD3, TRAPPC2L, TTC5, SLC22A11, SUPT20H, COA7, KCNN3, ATF7, TGM2, NIPA1, RN7SL116P, AKNAD1, WDR12, TENT5A, RPUSD2, DROSHA, SH3BP5L, AC116025.2, ZNF81, SCRT2, MIR638, GPX1, P4HTM, ENSG00000272677,
SMS, CAPZA1, ZNF652, RCOR3, AC119403.1, KIF23, ZMYM2, TRIM5, EIF3B, TYROBP, TAS2R41, PIGT, AL359258.2, ADRA1A, ARMH4, MIR4674, PPP1R14B, LPXN, SCAF4, XPNPEP3, TMEM218, SSR3, SPRY4, LINC02363, AP2S1,
DLC1, CRAT, BCL2L2-PABPN1, DRG1, MIR4439, ANKRD28, KRT18P12, LIMD2, AC005540.1, MTRF1L, ENSG00000260219, CBR3-AS1, SH3D19, ID2, FDFT1, NMI, AC100872.2, DCUN1D5, LINC01679, MRPL20, SSBP1, AC134682.1, AL121988.1, MIDN, SERINC2,
ENSG00000280262, ZC3H8, SELENOW, NSD3, ENSG00000228274, ILDR2, NECTIN2, NIPAL1, ENSG00000259080, MYSM1, SRGAP1, GPR39, NFYC, TASOR2, RNU6-1209P, IFI16, STK25, TUBA1B, ENSG00000267322, BTN3A2, CYSLTR1, GUSBP1, SNORA78, ENSG00000249209, RALA,
ZNHIT6, SERTAD1, HSP90AB3P, RNF4, PRKCSH, SNORA24B, PILRA, OS9, PEX26, TMPO-AS1, MORF4L2, FN1, JMJD1C, CHTOP, PPARD, RAD51C, H2AC6, RPL37A-DT, ENSG00000272068, TCERG1, AC135279.4, ENSG00000269019, ENSG00000277602, CIC, CNEP1R1,
ENSG00000244560, NECTIN1, MARCHF10, SKA3, ZNF8, FBXW11, TRAF3IP2-AS1, AC105105.1, PTBP1, SLC35B1, EIF4G3, AC023790.2, GRB2, ATOSB, GIPC1, KIF11, CCDC93, RC3H1, GTPBP4, ENSG00000259164, PSME3IP1, TARS3, MEPCE, SELENOT, ERN1,
UBE3A, ENSG00000229862, MAGEH1, MAPK1IP1L, C19orf48P, CSRP1, H4C6, AC079336.1, RHBDD3, ZNF829, NRDC, DEGS1, THAP7-AS1, ISG20, LAMC2, LNCMB2, ZBTB6, JMY, AC012313.7, RNY4, ENSG00000236056, TMC1, VAC14, SDE2, FANCI,
FUNDC1, HEY1, CDIPTOSP, MRPL12, SUDS3, TMEM126A, AC002456.1, PIDD1, OR14L1, ZNF266, ENSG00000263219, CHM, RIMS2, DENND5B, ACBD5, PPARA, SH2B1, ZNF623, TTC39A, AC008406.1, CDR2, ARHGEF2-AS2, MYO1B-AS1, POLR2G, SCARF1,
TRD-AS1, SLX4, CR1L, MAOB, EPM2A-DT, PPM1L, RELT, SPATA24, AL354824.1, GNAQ, TRAM2-AS1, KLHL25, CCDC157, PLD4, CDK5RAP2, LIMK2, ENSG00000267360, KIAA0930, RPS6P8, FBXL13, ENSG00000283352, SKA2, IL1R1, TMEM184C, FBXL19-AS1,
WDR45B, HACD3, MEX3A, CD248, ENSG00000254483, ENSG00000277511, AC104695.4, SCLY, ZBED11, VCAM1, RDH10-AS1, FAM86JP, PDK2, PUS3, AREL1, CLIC1, G0S2, MOB3C, RAB11FIP2, BCL2L12, CNIH1, SMYD2, RBL1, RGS14, REX1BD,
ZW10, AL353708.3, PRANCR, ENSG00000260526, SESN1, RPL36A-HNRNPH2, HAT1, ALG8, ENSG00000219491, AL136114.1, FADS3, EMC9, ENSG00000282501, RXFP1, STT3B, C5orf24, THOC5, UBQLN1-AS1, AC018926.2, BSDC1, ENSG00000250417, CATSPERT, COX18, UPF1, HBEGF,
ADGRD1, ENSG00000267827, MT-TG, ATG16L1, C12orf43, SPAST, HSPA5-DT, FAM117A, MT-TS2, ENSG00000260093, GNB4, CEP290, LINC01485, ATXN1L, ANKRD2, JAK2, ASXL2, CCDC126, KRT19P2, ENSG00000277782, MUC13, DLGAP4-AS1, FBXO42, SCAPER, LRRC57,
NIPSNAP2, MRGBP, TLR6, AL137071.1, AL359711.2, TFAP2E-AS1, CPSF4, KIF13A, APRT, ENSG00000255439, C22orf42, AC010719.1, OLFM2, DTNA, MIR4795, AC068675.1, LINC01108, ELAVL1, ZNF585B, STRN4, AC008060.2, CHMP1A, KBTBD7, PPIG, LOC124904642,
RPS20P28, ENSG00000272741, LPIN2, USP17L24, C7, BCL9L, LRRC8B, LINC00667, IL6ST, NFKB2, AC005696.1, ABHD18, ENSG00000261717, FBXW2, IGLVI-70, ZFX-AS1, SEPTIN7P13, EYA3, AC068580.1, C1GALT1C1, AL357078.1, ENSG00000212978, AADAT, AC243960.1, PAK4,
ZNF511, ENSG00000228007, SYNGR3, HDGF, SLC1A4, WDR35, CES2, RBIS, RCBTB2, CNP, PPEF2, SMPD4BP, SUPT7L, NFKBIL1, LEF1, ROCK2, KRT15, AL445307.1, LINC03234, TXNDC16, ENSG00000237126, EXOC2, MEA1, MIR4477A, RUFY4,
AC008050.1, ZGRF1, ENSG00000261553, ENSG00000279775, NBR2, AC104662.2, IGFBP3, AC021594.2, SPATA6L, COL1A1, SMARCE1, ZNF358, TAPBPL, RPL18A, CCDC192, AC010336.1, NAMPT-AS1, MRPL18, ZFX, EXTL1, RRP15, ENSG00000223734, CLEC2B, CSRP1-AS1, ENSG00000243295,
AP2A1, OTULIN, GBP1P1, KLHDC2, INSL3, IPO4, NNMT, SREK1, AL670729.2, UBL7-DT, TRAC, ENSG00000237004, CYB561D2, PICK1, AK5, ENSG00000257379, POR, ARL4D, CYP2U1, MT-TT, RNU7-90P, CCZ1P1, ENSG00000279306, DGKA, DRAM1,
SNX15, RAMP2, LINC00881, FANCD2, INO80, ENSG00000234695, RNF212, FARSA, NCOA4, TAF9B, ENSG00000273269, RINT1, FASTKD3, ZNF563, CFAP53, SLC35A3, CRKL, CFAP141, RRP1B, YTHDF1, ENSG00000277715, FCAR, WSB1, MAPKBP1, KHNYN,
HBS1L, LOC101927609, FKBP15, IGLV5-37, GUSBP11, GGT1, MTHFD2, MIR1284, C4orf36, AC011840.3, GOLGB1, AC009093.4, PTGFR, JAKMIP2-AS1, ENSG00000224897, CEP162, MRPL48, TUBA1A, CREB3L2, ENSG00000264545, DLEU2, ZNF234, LINC00106, AASDH, ANKHD1-EIF4EBP3,
ENSG00000261242, TSNAX-DISC1, LOC102723690, AC026583.1, STXBP1, CFAP99, HELZ2, MIR7850, ENSG00000272772, KDM3B, CKB, BTF3L4, ENSG00000259843, ENSG00000279590, SLC39A6, KLHDC1, FUZ, BIVM, COX8A, FGGY, AKAP8, LSM8, MYO1G, RAB2B, C12orf76,
ROR2, UQCC2, RASSF2, ENSG00000179362, CCDC124, TTC7B, LOC101929566, FBXL14, ZDHHC13, ARPC1B, SEC62, PDCL2P2, CHRNA5, COL11A2, TMEM275, PHC1, ZNF143-AS1, C5orf63, GMPPB, FAS, KTN1, TUBB3, AC145207.7, AC005837.4, SNRPGP14,
AC051619.8, PBK, TSC1, RRP36, RAB3D, SLC38A6, DYNLT4, CAMKK2, ENSG00000258999, MRPL28, LINC01513, GK, C15orf40, TMEM91, FAM111A-DT, MB, ESRP2, CHN1, ENSG00000228201, METTL14-DT, TIMM17B, HGS, RUBCNL, RNU6-1262P, H2BC18,
HERPUD2-AS1, SAFB2, GRK3, DNAJB9, GTF3C6P1, GOSR2, IKBKB, RUFY3, ARID4A, MECR, MFN1, TTC4, PPM1G, PAWR, COG8, MPC1, LINC00028, MTRFR, RNVU1-15, AC013451.2, COPB2, LAMA5, TBILA, TATDN2, ENSG00000280852,
CHMP5, MRPS22, TTLL5, TCHP, C4orf46, DDX25, TYW1B, PDCD2L, RNU6-112P, SEMA3F, CDK11A, RNF220, CTNNA1-AS1, LINC03034, KIAA1143, AMDHD2, SLC41A3-AS1, SPAG17, VTRNA1-3, MALT1, AC009166.1, LRRC14, DSC2, JOSD1, GBA1LP,
MBP, VPS53, CTNNAL1, ARPC5L, SKIC3, KBTBD6, SLMAP, ENSG00000204529, RNU6-1291P, NMB, ENSG00000279164, GOLGA1, GRAP2, PFN2, CD46, NEIL2, ZNF232-AS1, GRAMD1B, ENSG00000262097, SMIM30, TCTA, ZNF227, COPS7A, MCCC2, IL5RA,
AC026471.4, CEP170, PPP2R3C, RBPJ, RPL28, MARK4, PFKP, ZIC2, KRTAP2-3, ZNHIT3, ENSG00000245552, CLEC12A, RAB32, DPM3, MARCHF8, PCGF3-AS1, BCAT1, CLN6, AC113398.2, HCP5, UGGT1, NAA35, KIAA0319, DIPK1A, DUSP11,
SIRPB1, ZNF319, ARPC4, MIR3935, LOC101927557, MTCO2P32, IER5, ENSG00000268400, ARHGAP21, ENSG00000245750, ENSG00000235042, VTI1A, ZNF329, PPP1R11, SNORD54, VPS72, ENSG00000253618, STIM1, IRF5, AC011445.2, SLC25A23, LINC01134, NHERF2, DTX1, ENSG00000277524,
PDZD11, BCAN-AS2, ENSG00000272562, ENSG00000259300, CCNDBP1, ATP5F1C, KIAA1217, MEF2A, ZFYVE19, ENSG00000273724, ENSG00000258507, RNA5S12, RSPH1-DT, LARP1BP2, PDLIM7, POGZ, DDX20, BORA, ENSG00000250938, SLC18B1, USP32, DNAJB11, GPR161, ILK, ZBTB33,
AL645608.7, RAB3IL1, TRAV9-1, ECEL1, LZTR1, ENSG00000253186, LOC107984948, ENSG00000224647, MELK, ANKRD53, ENSG00000196295, CDK15, SLC35F5, ST3GAL5, ENSG00000260233, TRANK1, AC110769.2, DBF4, LINC01116, GPR146, RNU6-299P, PITHD1, ENSG00000280232, LTBP1, ZNF10,
CTBP1-DT, MRPS6, ESR2, DBX2, LINC02175, SNORD43, ENSG00000282682, SULF1, TRAM1, TNS3, ZNF780A, SNORA16A, ENSG00000256632, ABCA1, VAC14-AS1, NXPE3, ENSG00000234758, AQP1, RGS3, CD44, AC022211.1, ZNF443, ZNF528-AS1, MED8, MIR365A,
ELOA-AS1, ADIPOR1, ENSG00000260018, MAPKAPK5-AS1, CNIH3, ENSG00000258790, CBFB, ATXN2, SDHAF2, TCAIM, WASHC2FP, LINC01144, ENSG00000184414, POLR2I, ENSG00000255234, ENSG00000226659, ADGRA2, UBTF, ANXA4, RNASE6, ISL2, FLVCR2, GPR55, SEPTIN7-DT, AC118553.1,
AL139246.4, ITPR3, HK2, TMEM184B, ENSG00000229668, SETDB2, MRTFA, RRAS, PKN3, TDRD3, MIS18A, CCPG1, ZBTB8A, SNX21, RPS4Y1, ENSG00000233797, ZZEF1, ZNF467, TRAV36DV7, KCNIP2-AS1, IK, RNU6-748P, AL359979.1, TRAPPC4, AC009487.1,
TPGS2, NDRG4, ISCA2, CCDC127, NDUFC1, YIPF6, TAF1A, UFD1-AS1, CFLAR, LRRTM2, FTX, ENSG00000262962, C2orf69, CRACD, NEDD4L, BPHL, EDC4, TMEM238, ENSG00000224157, ZNF354C, CHD1, ARHGAP11A, SNUPN, TAX1BP3, ALDH6A1,
SPPL3, CAB39, TIPE2, ZBTB21, ENSG00000231292, PRH1-PRR4, SNRNP40, MOGS, CASC2, UBE2L6, AC002310.4, TMPOP2, ARRDC3, IL15, POLR2M, PRSS8, ZNF260, CSE1L, RNVU1-3, METTL1, MTHFSD, REXO5, TPRKB, SSB, GDAP2,
INTS5, LONP1, RPLP1, FOXRED1, AGO1, AC004053.1, GSR, SMG6, TUT1, GOLPH3L, LOC124900414, RANBP6, CHIC2, PRMT2, IMPDH2, CTIF, CLEC4E, KIF16B, DYNLL2-DT, MAGOH, CREBL2, EEF1A1P23, GPATCH2, NUDT21, ENSG00000280155,
LINC00161, BRAP, STRADB, MLST8, PLPP6, CDK4, MRPL10, LBX2, ZBTB4, ARHGAP27P1-BPTFP1-KPNA2P3, L3MBTL1, SCAMP1, EIF2S3, PTPRG, TLCD5, FBXL18, H2BC21, WASF2, XPO1, CABYR, TACC1, PTPRH, IKBKG, EPB41L4B, ZFP36L2,
CNGA4, PRR13, LMO2, ENSG00000224769, SSX2IP, UXS1, AL132801.1, ENSG00000230104, EXOSC3, BET1, INO80C, CREB1, AC073842.2, RIOX1, ZMAT4, SLC35A5, AIMP2, MCRS1, SGPP2, DOK7, ENSG00000159216, MRPS16, UQCR10, ENSG00000235361, SNAP47,
TMBIM1, CDK19, NOL4L-DT, CRTC2, CD84, IER2, PRKACB, ADCY4, ADAM7, KIAA1958, SPX, UBR5, EXOSC7, EIF2S2, LOC101929494, CD52, KIF5B, FXYD5, EME1, ENSG00000165121, MYH9-DT, FKBP14, LINC00917, ADAMTS18, C12orf60,
TBCK, ENSG00000197912, LOXL3, CFAP69P1, MIR548AW, LINC02851, APCDD1L, VXN, ENSG00000275198, ZNHIT2, GAS5, MANBAL, PDE4B-AS1, SELENOH, INTS4, MXI1, ANP32A, ADAT2, ROM1, ENSG00000268133, EPHB1, GBP1, HIST1H3B, THOC2, SLC45A3,
ZNF44, ZNF675, RGS18, SYNPO, BCAN, ZNF350, GNB1-DT, ZKSCAN1, ENSG00000272657, PXK, AC092068.1, PPWD1, TAB3, ENSG00000263682, BDNF-AS, AP000915.1, SYT14, AC008572.1, C12orf42, TEX26-AS1, ZNF584, ZFP28, HYAL3, BGLAP, SLAIN1,
KAT8, ZEB1-AS1, BRSK2, ZNF76, OGFRL1, EXOSC1, LINC01305, MYBPC2, LOC105370777, SNHG3, NSUN6, AC134043.2, FEM1C, C3, DHRS11, CREB3L4, C2orf72, JMJD6, USE1, RNF111, AL360182.2, PLEKHM1, RPL35, CACNA2D4, MCM9,
AL133346.1, RBM8A, AC013565.3, AL450468.2, E2F2, KCNQ2, ENSG00000279431, MRPS12, LINC01262, ECD, XDH, ARPIN-AP3S2, SLC38A12, PLSCR3, ZNF426, DALRD3, APOL3, ANO2, AC022113.1, PRSS16, CACTIN, CTU2, COL4A1, FCRLB, GLUD1P3,
ZNF778-DT, AP001107.3, RPAP1, SPATA13, ZNF654, GATAD2B, TAPBP, GCC1, PSMB9, MIR4437, TAS1R1, DNAJC13, HDAC8, FAM174C, AC063976.1, TMEM39B, ENSG00000279086, SEC61G, EXTL3, ENSG00000270177, FAM107B, ENSG00000272888, UPP1, SYS1, LOC124903629,
ENSG00000271938, ANKRD16, CLPTM1L, DSTN, ARHGAP24, KLK8, ENSG00000265118, ENSG00000255073, LILRA1, LITATS1, CCM2, AC231533.1, MINDY2-DT, PPP2R5D, FBXO7, DEPP1, RSRC1, TIMM29, CDK5, AMT, ENSG00000260081, RFX8, PRDM10, CSNK1G2, ANK1,
TM2D1, ASL, BZW1, LOC101927822, GRPR, ENSG00000214106, PSMB7, CMKLR1, AC233992.3, DOK2, ACVR1B, URB2, ZHX1, ENTPD3-AS1, TMEM116, TEX14, ENSG00000258010, RHPN1-AS1, RAD18, GLP2R, C1orf162, DQX1, CASD1, GJA4, SH3BGRL3,
AP005482.2, PRRC2A, ENSG00000213297, RPS21, LINC02142, P2RX6, S100A2, AGBL2, MED24, RNU6-643P, CNDP2, LINC01354, ENSG00000273299, NAGLU, ALDH3A2, ENSG00000259375, PIP5K1A, TOP1, LINC01275, USP35, CARD10, FBXO8, APOBEC3A, S100A6, TGFBR1,
FHL3, TNNC2, PPIP5K2, AP001363.2, ZNF233, PSME3, C10orf67, ENSG00000272933, AL049794.2, RASD1, LINC01629, AC105935.1, PCGF1, SNORA57, SMYD3-AS1, DCLRE1A, DHRS9, CHURC1-FNTB, EFCAB6, ENSG00000265690, RPPH1, LRRC42, PTPN18, MIR4530, RN7SKP175,
ENSG00000177738, ATP5MC2, APBA2, TOP3A, SERTAD2, LINC03140, DENND4C, SMIM14-DT, RIPOR3, BIVM-ERCC5, GMDS, ENSG00000277142, RNF19A, PRKAB1, SDF4, PKP3, PSMB6, SASH1, VAMP8, FCGRT, DLAT, CCL22, ENSG00000228288, DKK2, ARMC1,
MRPS31P5, ESAM, ENSG00000124593, CDHR3, MPC2, ENSG00000258476, ZNF284, TMEM229B, ENSG00000200084, OR52L2P, TIMMDC1, GSN, NAGPA, ZNF250, CLN8, SOD1, PHOSPHO2, ENSG00000237864, ZSCAN20, CAV1, TRIM23, SCUBE2, TRNAU1AP, BAZ1A-AS1, MRPS31,
MMEL1-AS1, ZDHHC20, MIR5588, WDR81, SERAC1, ENSG00000271536, ENSG00000268173, EFCAB7, TARDBP, STARD7, PCSK4, ENSG00000234142, C9orf85, AL138767.1, MIR6821, LOC102723305, DDX18, MDP1, LSM12, PLEKHH1, CCDC186, LYRM2, EP300, PDE4C, ARGLU1,
ITPR1-DT
